Organism: Mus musculus
Source: Enrichr library MGI Mammalian Phenotype 2017
Set type: genes associated with a phenotype

Genes (59):
Agtr2, Amer1, Arl3, Axin1, Bcl2, Bdkrb2, Bmp4, Bmp7, Cdh4, Cdh6, Cilk1, Cited2, Dchs1, Dlg1, Emx2, Fat4, Fgf7, Fgfr2, Fgfrl1, Foxc1, Foxd1, Fras1, Frem1, Galc, Gdf11,
Gdnf, Gfra1, Gpc3, Grip1, Hs2st1, Itga8, Jmjd6, Kif26b, Lama5, Lamc1, Lrp4, Mafb, Mmp14, Nmnat2, Npnt, Osr1, Parva, Pax2, Pskh1, Ptgs2, Ret, Rspo2, Sall1, Six1, Six2,
Slc19a1, Slit2, Xdh, Stk36, Trps1, Twsg1, Wnt4, Wnt9b, Wt1

Gene set: MP:0000527 abnormal kidney development
